Organism: Mus musculus
Source: Rat Genome Database disease ontology annotations
Evidence codes: IAGP association of genotype and phenotype; IEP expression pattern; ISO sequence orthology

Genes annotated directly (34):
- Acsl3 (acyl-CoA synthetase long-chain family member 3): disease progression, ISO PMID:22661490
- Adra2b (adrenergic receptor, alpha 2b): ISO PMID:12535806
- Ank2 (ankyrin 2, brain): ISO PMID:12571597; ISO from ClinVar PMID:28492532
- Apob (apolipoprotein B): ISO PMID:17045270
- Cacna1c (calcium channel, voltage-dependent, L type, alpha 1C subunit): ISO from ClinVar PMID:25741868
- Cacnb2 (calcium channel, voltage-dependent, beta 2 subunit): ISO from ClinVar PMID:25741868
- Dsp (desmoplakin): ISO from CTD PMID:20435227; ISO from ClinVar PMID:20716751
- Gja1 (gap junction protein, alpha 1): treatment, IEP PMID:22093512
- Gpd1l (glycerol-3-phosphate dehydrogenase 1-like): ISO from ClinVar PMID:23861362
- Hcn4 (hyperpolarization-activated, cyclic nucleotide-gated K+ 4): ISO from ClinVar PMID:28492532
- Il6 (interleukin 6): susceptibility, ISO PMID:23906927
- Itgb3 (integrin beta 3): ISO PMID:20846430
- Jup (junction plakoglobin): ISO from ClinVar PMID:25741868
- Kcnh2 (potassium voltage-gated channel, subfamily H (eag-related), member 2): ISO from ClinVar PMID:10973849
- Kng1 (kininogen 1): susceptibility, ISO PMID:19716087
- Kng2 (kininogen 2): susceptibility, ISO PMID:19716087
- Lmna (lamin A): ISO from CTD PMID:15996213
- Mybpc3 (myosin binding protein C, cardiac): ISO from CTD PMID:20435227; ISO from ClinVar PMID:22958901
- Myh6 (myosin, heavy polypeptide 6, cardiac muscle, alpha): ISO from ClinVar PMID:25741868
- Myh7 (myosin, heavy polypeptide 7, cardiac muscle, beta): ISO from ClinVar PMID:12707239
- Myl2 (myosin, light polypeptide 2, regulatory, cardiac, slow): ISO from ClinVar PMID:25741868
- Myom2 (myomesin 2): ISO from ClinVar PMID:25741868
- Pkp2 (plakophilin 2): ISO from ClinVar PMID:25741868
- Rbm20 (RNA binding motif protein 20): ISO from ClinVar PMID:25741868
- Ryr2 (ryanodine receptor 2, cardiac): ISO from ClinVar PMID:25741868; ISO from CTD PMID:31913406
- Scn10a (sodium channel, voltage-gated, type X, alpha): ISO from ClinVar PMID:25053638
- Scn5a (sodium channel, voltage-gated, type V, alpha): ISO from ClinVar PMID:14985827
- Slc25a4 (solute carrier family 25 (mitochondrial carrier, adenine nucleotide translocator), member 4): ISO from ClinVar PMID:25741868
- Sp4 (trans-acting transcription factor 4): IAGP PMID:11007485
- Tmem43 (transmembrane protein 43): ISO from CTD PMID:20435227
- Tnni3 (troponin I, cardiac 3): ISO from ClinVar PMID:21839045
- Tnnt2 (troponin T2, cardiac): ISO from CTD PMID:17556660; ISO from ClinVar PMID:23861362
- Trpm4 (transient receptor potential cation channel, subfamily M, member 4): ISO from ClinVar PMID:28492532
- Ttn (titin): ISO from ClinVar PMID:25741868

Further genes annotated to more specific terms (1):
- Ppa2 (pyrophosphatase (inorganic) 2)

Disease: Sudden Cardiac Death
Unexpected rapid natural death due to cardiovascular collapse within one hour of initial symptoms. It is usually caused by the worsening of existing heart diseases. The sudden onset of symptoms, such as CHEST PAIN and CARDIAC ARRHYTHMIAS, particularly VENTRICULAR TACHYCARDIA, can lead to the loss of consciousness and cardiac arrest followed by biological death. (from Braunwald's Heart Disease: A Textbook of Cardiovascular Medicine, 7th ed., 2005)
Identifier: DOID:9007925
Synonyms: sudden cardiac arrest; sudden cardiac arrests
Parent terms: is a cardiac arrest; is a Sudden Death
Child terms with annotated genes: Sudden Cardiac Failure, Infantile (1); Alcohol-Induced Sudden Cardiac Failure (1)
